# positive regulation of protein localization to ciliary membrane

Organism: Canis lupus familiaris
Source: Gene Ontology annotations
Aspect: biological process
Evidence codes: IBA biological aspect of ancestor; IEA electronic annotation

Any process that activates or increases the frequency, rate or extent of protein localization to ciliary membrane.

Genes annotated directly (1):
- EFCAB7 (EF-hand calcium binding domain 7): involved in, IBA; IEA

Identifier: GO:1903569
Synonyms: positive regulation of protein localisation in ciliary membrane; positive regulation of protein localisation to ciliary membrane; positive regulation of protein localization in ciliary membrane; up regulation of protein localisation in ciliary membrane; up regulation of protein localisation to ciliary membrane; up regulation of protein localization in ciliary membrane
Parent terms: is a positive regulation of protein localization to cilium; is a regulation of protein localization to ciliary membrane; is a positive regulation of protein localization to cell periphery; is a positive regulation of protein localization to membrane
Regulates: positively regulates protein localization to ciliary membrane
